Organism: Homo sapiens
Source: Harmonizome dataset InterPro Predicted Protein Domain Annotations
Set type: protein domain
Association: protein-protein domain associations by sequence similarity to domain signatures
Measurement: association by computational motif search

Genes (20):
ILKAP, PDP1, PDP2, PHLPP1, PHLPP2, PP2D1, PPM1A, PPM1B, PPM1D, PPM1E, PPM1F, PPM1G, PPM1H, PPM1J, PPM1K, PPM1L, PPM1M, PPM1N, PPTC7, TAB1

Gene set: Protein phosphatase 2C (PP2C)-like domain
Link: https://www.ebi.ac.uk/interpro/entry/IPR001932
